4-8 cell stage embryo
Mus musculus, Alliance of Genome Resources curated wild-type expression

Identifier: EMAPA:16037
Parent terms: is a early embryo; part of 4-8 cell stage conceptus
Child terms with annotated genes: 4-cell stage embryo (519); 8-cell stage embryo (300)
Aspect: anatomical structure
Further genes annotated only to more specific terms: 587

Genes expressed here (28):
- Cdk12 (cyclin dependent kinase 12): (TS03, immunohistochemistry) PMID:26658019
- Chd1 (chromodomain helicase DNA binding protein 1): (TS03, immunohistochemistry) PMID:25480920
- Elavl1 (ELAV like RNA binding protein 1): (TS03, RT-PCR) PMID:15237213
- Elavl2 (ELAV like RNA binding protein 2): (TS03, RT-PCR) PMID:15237213
- Eomes (eomesodermin): (TS03, RT-PCR) PMID:15880683
- Faf1 (Fas-associated factor 1): (TS03, immunohistochemistry) PMID:18303090
- Foxh1 (forkhead box H1): (TS03, immunohistochemistry) PMID:27432806
- Ing1 (inhibitor of growth family, member 1): (TS03, RT-PCR) PMID:15237213
- Klf4 (Kruppel-like transcription factor 4 (gut)): (TS03, immunohistochemistry) PMID:29593216
- Mbtd1 (mbt domain containing 1): (TS03, RT-PCR) PMID:15237213
- Npm1 (nucleophosmin 1): (TS03, immunohistochemistry) PMID:2100262
- Nucleolin (nucleolin multifunctional protein): (TS03, immunohistochemistry) PMID:2100262
- Pcsk1 (proprotein convertase subtilisin/kexin type 1): (TS03, immunohistochemistry) PMID:16163737
- Pla2g4c (phospholipase A2, group IVC (cytosolic, calcium-independent)): (TS03, immunohistochemistry) PMID:15950603
- Ppard (peroxisome proliferator activator receptor delta): (TS03, immunohistochemistry) PMID:17328923
- Psmc4 (proteasome (prosome, macropain) 26S subunit, ATPase, 4): (TS03, RT-PCR) PMID:15237213
- Rlim (ring finger protein, LIM domain interacting): (TS03, immunohistochemistry) PMID:38113263
- Slc2a3 (solute carrier family 2 (facilitated glucose transporter), member 3): (TS03, immunohistochemistry) PMID:9108057
- Smad2 (SMAD family member 2): (TS03, immunohistochemistry) PMID:21145499
- Smad3 (SMAD family member 3): (TS03, immunohistochemistry) PMID:21145499
- Snd1 (staphylococcal nuclease and tudor domain containing 1): (TS03, immunohistochemistry) PMID:23571754
- Sox2 (SRY (sex determining region Y)-box 2): (TS03, immunohistochemistry) PMID:12514105
- Tacc3 (transforming, acidic coiled-coil containing protein 3): (TS03, RT-PCR) PMID:15237213
- Tardbp (TAR DNA binding protein): (TS03, immunohistochemistry) PMID:20040602
- Trim24 (tripartite motif-containing 24): (TS03, RNA in situ) PMID:16880268
- Xpo1 (exportin 1): (TS03, RT-PCR) PMID:15237213
- Yap1 (yes-associated protein 1): (TS03, immunohistochemistry) PMID:21145499
- Zfp42 (zinc finger protein 42): (TS03, immunohistochemistry) PMID:38113263
